Organism: Homo sapiens
Source: Human Reference Atlas ASCT+B tables
Organ: spleen
References: https://doi.org/10.4049/jimmunol.1002632; https://doi.org/10.1186/s13059-019-1906-x

Gene markers (2):
CLEC10A+, CD1c+

Protein markers (4):
CD11c+ CD172a+ CD1c+ SIRPa+

Cell type: cDC2 myeloid dendritic cell, spleen
Located in: Perifollicular Zone; Periarteriolar Lymphoid Sheath (PALS)
